Organism: Homo sapiens
Source: DGIdb

Targets (8):
- TP53 (tumor protein p53): DTC
- APOBEC3G (apolipoprotein B mRNA editing enzyme catalytic subunit 3G): DTC
- HSD17B10 (hydroxysteroid 17-beta dehydrogenase 10): DTC
- IDH1 (isocitrate dehydrogenase (NADP(+)) 1): DTC
- SMN2 (survival of motor neuron 2, centromeric): DTC
- SMN1 (survival of motor neuron 1, telomeric): DTC
- GMNN (geminin DNA replication inhibitor): DTC
- CTNNB1 (catenin beta 1): DTC

Compound: CID 3237815
